Organism: Homo sapiens
Source: miEAA, miRTarBase mature

microRNAs (2):
hsa-miR-335-5p, hsa-miR-342-3p

microRNA set: SLC6A12
